MP_BOWED_TIBIA
Mus musculus, MSigDB 2026.2.Mm, Mammalian Phenotype Ontology

increased curvature of the medial and larger of the two bones of the lower leg

Exact source: MP:0004358

Members (18):
Gli3 Phospho1 Smpd3 Lnpk Ano5 Fgf18 Prrx1 Il6st Ccn2 Cyp51 Pkdcc Ifitm5 Sc5d Fgfr3 Slc26a2 Zeb1 Sox9 Smoc1
